Organism: Homo sapiens
Source: miEAA, miRTarBase mature

microRNAs (61):
hsa-miR-891a-3p hsa-miR-122-5p hsa-miR-6884-5p hsa-miR-3190-5p hsa-miR-6746-5p hsa-miR-2467-3p hsa-miR-6501-5p hsa-miR-4257 hsa-miR-3675-3p hsa-miR-744-3p hsa-miR-1225-3p hsa-miR-548s hsa-miR-3652 hsa-miR-1267 hsa-miR-6086 hsa-miR-1178-3p hsa-miR-1827 hsa-miR-3929 hsa-miR-146a-5p hsa-miR-4722-5p hsa-miR-3612 hsa-miR-6849-3p hsa-miR-6771-5p hsa-miR-4649-3p hsa-miR-4423-5p
hsa-miR-6516-5p hsa-miR-377-5p hsa-miR-4695-5p hsa-miR-1288-5p hsa-miR-367-5p hsa-miR-5698 hsa-miR-5693 hsa-miR-4684-5p hsa-miR-7153-5p hsa-miR-6499-3p hsa-miR-455-3p hsa-miR-665 hsa-miR-4252 hsa-miR-1233-3p hsa-miR-4768-3p hsa-miR-1910-3p hsa-miR-6771-3p hsa-miR-6893-5p hsa-miR-650 hsa-miR-146b-5p hsa-miR-6840-3p hsa-miR-4793-3p hsa-miR-485-5p hsa-miR-3926 hsa-miR-4478
hsa-miR-3606-5p hsa-miR-504-3p hsa-miR-6808-5p hsa-miR-4430 hsa-miR-3135b hsa-miR-940 hsa-miR-143-5p hsa-miR-7160-5p hsa-miR-6511a-5p hsa-miR-6847-3p hsa-miR-4317

microRNA set: RGS9BP
